GO term: ethanolamine-phosphate phospho-lyase activity
Species: Xenopus laevis
Database: Gene Ontology annotations
Description: Catalysis of the reaction: H2O + phosphoethanolamine = acetaldehyde + NH4 + phosphate.
Identifier: GO:0050459
Parent terms: is a carbon-oxygen lyase activity, acting on phosphates
Aspect: molecular function
Evidence codes: IEA electronic annotation

Genes annotated directly (2):
- etnppl.L (ethanolamine-phosphate phospho-lyase L homeolog): enables, IEA
- etnppl.S (ethanolamine-phosphate phospho-lyase S homeolog): enables, IEA
